microRNA set: CCUCCUC
Species: Gallus gallus
Database: miEAA, miRBase Seed family mature

microRNAs (2):
- gga-miR-1759-3p
- gga-miR-12240-5p
